Organism: Homo sapiens
Source: DSigDB
Evidence: PubChem bioassay activity

Targets (10):
- AHR (aryl hydrocarbon receptor): Potency 1.9331 uM; AhR Potency (uM) 16.0958 uM; Potency 44.6684 uM
- AR (androgen receptor): AR Potency (uM) 46.5059 uM
- HCRTR1 (hypocretin receptor 1)
- KPNB1 (karyopherin subunit beta 1): Potency 23.1093 uM
- NFE2L2 (NFE2 like bZIP transcription factor 2): Ratio Potency (uM) 35.11 uM; Potency 42.1632 uM
- PPARG (peroxisome proliferator activated receptor gamma): Potency 48.9662 uM
- PRMT1 (protein arginine methyltransferase 1)
- RAN (RAN, member RAS oncogene family): Potency 23.1093 uM
- SNUPN (snurportin 1): Potency 23.1093 uM
- TDP1 (tyrosyl-DNA phosphodiesterase 1): Potency 6.859 uM; Potency 7.6959 uM

Compound: 5-Amino-2-methylphenol
